GO term: developmental growth involved in morphogenesis
Species: Bos taurus
Database: Gene Ontology annotations
Description: The increase in size or mass of an anatomical structure that contributes to the structure attaining its shape.
Identifier: GO:0060560
Synonyms: differential growth
Parent terms: is a developmental growth; part of anatomical structure morphogenesis
Child terms with annotated genes: growth involved in heart morphogenesis (4); axis elongation (3); growth plate cartilage chondrocyte growth (1); unidimensional cell growth (1); collateral sprouting (3); ureteric bud elongation (1); neuron projection extension (27)
Aspect: biological process
Evidence codes: IEA electronic annotation

Genes annotated directly (1):
- SLIT2 (slit guidance ligand 2): involved in, IEA

Further genes annotated to more specific terms (37):
- A0AAF6ZA83
- ADPRHL1 (ADP-ribosylhydrolase like 1)
- ALCAM (activated leukocyte cell adhesion molecule)
- BSG (basigin)
- CDKL3 (cyclin dependent kinase like 3)
- COBL (cordon-bleu WH2 repeat protein)
- CTNNB1 (catenin beta 1)
- CYFIP1 (cytoplasmic FMR1 interacting protein 1)
- CYFIP2 (cytoplasmic FMR1 interacting protein 2)
- EDN1 (endothelin 1)
- EDN2 (endothelin 2)
- EDNRA (endothelin receptor type A)
- EFNA5 (ephrin A5)
- FGF1 (fibroblast growth factor 1)
- FLRT1 (fibronectin leucine rich transmembrane protein 1)
- FLRT3 (fibronectin leucine rich transmembrane protein 3)
- IMPACT (impact RWD domain protein)
- LLPH (LLP homolog, long-term synaptic facilitation factor)
- LOC112442392 (protein LLP homolog)
- MESP1 (mesoderm posterior bHLH transcription factor 1)
- NKD1 (NKD inhibitor of WNT signaling pathway 1)
- NOTCH1 (notch receptor 1)
- NRN1 (neuritin 1)
- NRP2 (neuropilin 2)
- PLXNA3 (plexin A3)
- PRICKLE1 (prickle planar cell polarity protein 1)
- RARG (retinoic acid receptor gamma)
- S100B (S100 calcium binding protein B)
- S1PR1 (sphingosine-1-phosphate receptor 1)
- SEMA5A (semaphorin 5A)
- SEMA5B (semaphorin 5B)
- SLC39A12 (solute carrier family 39 member 12)
- SLIT1 (slit guidance ligand 1)
- SSNA1 (SS nuclear autoantigen 1)
- TMEM108 (transmembrane protein 108)
- TNN (tenascin N)
- TSC22D4 (TSC22 domain family member 4)
